Organism: Canis lupus familiaris
Source: Gene Ontology annotations
Aspect: biological process
Evidence codes: IEA electronic annotation

Genes annotated directly (1):
- SETD4 (SET domain containing 4): involved in, IEA

Further genes annotated to more specific terms (1):
LEF1

GO term: regulation of cell proliferation in bone marrow
A process that modulates the frequency, rate or extent of cell proliferation in the bone marrow.
Identifier: GO:0071863
Synonyms: regulation of bone marrow cell proliferation
Parent terms: is a regulation of cell population proliferation
Regulates: regulates cell proliferation in bone marrow
Child terms with annotated genes: positive regulation of cell proliferation in bone marrow (1)
